Gene set: GOBP_PROTEINOGENIC_AMINO_ACID_BIOSYNTHETIC_PROCESS
Species: Homo sapiens
Database: MSigDB 2026.2.Hs, GO biological process
Description: proteinogenic amino acid biosynthetic process
Exact source: GO:0170038

Members (49):
HAO1, MTHFR, NIT2, ASPA, MTRR, GGT1, PYCR3, MTR, SHMT1, NOXRED1, PSPH, ATCAY, ASNS, GLUL, ASL, PAH, FOLH1B, ENSG00000274276, OTC, ALDH18A1, GLS, FOLH1, BHMT, SEPHS1, ASS1,
GLUD1, AGXT, BHMT2, OAT, CLN3, PSAT1, SEPSECS, AGXT2, CBS, MRI1, PYCR1, SEPHS2, MTHFD1, GOT2, CTH, GOT1, SHMT2, GPT2, GLUD2, PCBD1, GOT1L1, NAGS, PYCR2, PHGDH
